Organism: Homo sapiens
Source: miEAA, GO Annotations indirect mature

microRNAs (70):
hsa-miR-4695-5p, hsa-miR-1184, hsa-miR-4421, hsa-miR-4700-3p, hsa-miR-6831-3p, hsa-miR-451b, hsa-miR-4768-3p, hsa-miR-759, hsa-miR-548u, hsa-miR-665, hsa-miR-7161-5p, hsa-miR-485-5p, hsa-miR-186-5p, hsa-miR-33b-3p, hsa-let-7a-5p, hsa-miR-6884-5p, hsa-miR-1291, hsa-miR-215-5p, hsa-miR-103a-3p, hsa-miR-708-5p, hsa-miR-5699-3p, hsa-miR-124-3p, hsa-miR-7157-5p, hsa-miR-132-3p, hsa-miR-378a-3p,
hsa-miR-940, hsa-miR-192-5p, hsa-miR-1827, hsa-miR-335-5p, hsa-miR-4539, hsa-miR-6746-5p, hsa-miR-107, hsa-miR-1909-5p, hsa-miR-515-3p, hsa-miR-4330, hsa-miR-6891-5p, hsa-let-7c-5p, hsa-miR-4478, hsa-miR-192-3p, hsa-miR-6887-3p, hsa-miR-5193, hsa-miR-6808-5p, hsa-miR-650, hsa-miR-3173-3p, hsa-miR-1-3p, hsa-miR-4667-3p, hsa-miR-490-3p, hsa-miR-4680-5p, hsa-miR-4310, hsa-miR-30a-5p,
hsa-miR-4649-3p, hsa-miR-5582-5p, hsa-miR-219b-3p, hsa-miR-4722-5p, hsa-miR-6771-5p, hsa-miR-6749-3p, hsa-miR-3929, hsa-miR-3612, hsa-miR-4687-3p, hsa-miR-7160-5p, hsa-miR-199a-5p, hsa-let-7g-3p, hsa-miR-24-3p, hsa-miR-6893-5p, hsa-miR-649, hsa-miR-519e-3p, hsa-miR-7158-3p, hsa-miR-15a-5p, hsa-let-7a-2-3p, hsa-miR-302f

microRNA set: mRNA cleavage (GO:0006379)
